PMC2747008__F12
Homo sapiens, Harmonizome dataset PFOCR Pathway Figure Associations 2024

Induction of IFNB and the Innate Antiviral Response in Myeloid Cells Occurs through an IPS-1-Dependent Signal That Does Not Require IRF-3 and IRF-7 (Pathway Figure Optical Character Recognition, )

Study: PMC2747008
Link: https://pfocr.wikipathways.org/figures/PMC2747008__F12.html
Set type: pathway
Association: protein-pathway associations extracted from figures in published literature
Measurement: association by literature curation

Genes (12):
ATF2, IFNAR1, IFNAR2, IRF3, JAK1, JUN, STAT1, STAT2, TBK1, TRAF3, TRAF6, TYK2
